gluconeogenesis
Pseudomonas aeruginosa PAO1, Gene Ontology annotations

The formation of glucose from noncarbohydrate precursors, such as pyruvate, amino acids and glycerol.

Identifier: GO:0006094
Synonyms: glucose biosynthesis; glucose biosynthetic process
Parent terms: is a glucose metabolic process; is a hexose biosynthetic process
Aspect: biological process
Evidence codes: IBA biological aspect of ancestor; IEA electronic annotation; ISS sequence or structural similarity

Genes annotated directly (9):
- ppc (phosphoenolpyruvate carboxylase): involved in, IBA
- pckA (phosphoenolpyruvate carboxykinase): involved in, IEA; IBA
- pgk (phosphoglycerate kinase): involved in, IBA
- fbp (fructose-1,6-bisphosphatase): involved in, IBA; IEA
- ppsA (phosphoenolpyruvate synthase): involved in, IBA; IEA; ISS PMID:4383555
- sdaA (L-serine dehydratase): involved in, IEA
- pgi (glucose-6-phosphate isomerase): involved in, IEA; IBA
- tpiA (triosephosphate isomerase): involved in, IBA; IEA
- sdaB (L-serine dehydratase): involved in, IEA
